Carcinoma of peritoneum
Homo sapiens, DisGeNET, all sources

UMLS: C0948303
Class: Neoplastic Process

Score below 0.1, mostly text-mined (10):
BRCA1, BRCA2, BARD1, CDKN2A, MSH6, IL6, RAD51C, RAD51D, PALB2, BRIP1
